Organism: Homo sapiens
Source: KEA3, The Kinase Library library
Content: substrates predicted from peptide-array kinase motifs

Predicted substrates (72):
RBM39, FLT1, SLAMF6, CSF1R, CLK3, EML4, CSF3R, ABCC5, DDR1, EIF1B, EGFR, IRS2, PLXNB1, MST1R, PPP1R14B, RB1, LPP, PPP2R5E, SIPA1L1, UBAP2L, GSTP1, TNRC6B, PARD3B, IRS4, PDGFRB,
PLEKHA7, RGS19, TYK2, NFATC4, PM20D2, NAALADL2, CD22, GOT2, PRKCD, EIF3I, DLG5, MPP7, ERBB2, LPXN, EIF1, ARHGEF2, CBARP, PLEKHA6, CPS1, GRB7, UBAP2, ELMO2, PLPPR4, BLK, JCAD,
CSF2RB, IRS1, DDX41, CHRNA7, SEC14L3, ARHGAP35, ARHGAP5, ANXA2, SEC14L2, TTN, NTRK1, BAG3, DDR2, NTRK2, NOX5, DLG3, PDGFRA, FLNC, PI4K2A, MIDEAS, MKNK1, KDR

Kinase: JAK2 (Janus kinase 2)
